ZNF99 (zinc finger protein 99)
Homo sapiens, ChEA3 tissue library, circulatory

Content: genes co-expressed with the factor in samples of this tissue

Co-expressed genes (300):
HNF4A, AC006509.7, SLC60A2P1, RP11-354K4.1, BICDL2, KB-1980E6.2, ABC13-47656900H15.1, APOOL, RP11-113I24.1, UBTFL9, ARHGEF26, EEF1A1P31, RPS13P2, PCDHB1, DCD, AC002429.5, ANKRD36BP1, SLC25A48, PDZD7, SIX3, AMER3, WDR36, ARID3A, CTD-2369P2.10, SLC35F1,
SLITRK2, KCNG4, PDGFA, UNGP1, RP1-190J20.2, GJD2, RP13-93L13.2, HMGN2P17, PPM1N, TTC39C, RPS3AP46, AC013474.4, TTLL2, FAM124A, MYO3B, RP5-928E24.4, CHST5, CNEP1R1, RP1-296G17.3, ADH6, ITPRIPL1, TTC22, BTN3A2, OR7E162P, PCDHA5,
NOG, ADD2, CELF5, ZDHHC8BP, GBP1P1, CNDP1, MARCHF6, MEFV, LIN52, PLD5, RP11-492D6.3, Z97634.3, ANKS1B, ZNF688, OR9Q1, TBXA2R, LLNLF-187D8.1, RP11-629F19.1, RP11-15G8.1, MIX23, LYPD4, GRIN2A, RIC8B, CRB1, MIXL1,
GCM1, LRTM1, ELAVL3, RP11-154D6.2, CIROZ, SPATA17, GRM3, MTHFD2P1, AC073055.2, PCNX2, ARF6, KLHL35, EIF5AP2, ARX, RP11-617J18.1, GPR157, GGT6, IQCN, CNOT9, NKX3-1, UBTFL11, HTATSF1P1, PPIL6, PHACTR3, OR51E2,
HOMER2, SCYL3, LYPD5, FFAR2, STK31, SENP7, PER2, DCAKD, NEK8, LRRC4C, CCNB3P1, SYT12, RIPPLY3, PATJ, PGBD5, THRB, RP11-209M4.1, DCLRE1C, METTL2A, PRRT2, NUTF2, ZNF280B, CRIPT, IFNL3P1, NCR1,
TBX6, RP11-365F18.3, AC091493.1, FZD5, CNR2, CNOT7, SULT1A1, SLC25A45, AC004386.4, RP11-480I12.9, DLX6, POTEI, SLC7A9, CTC-479C5.12, NMD3, TAT, RP11-358L22.2, ZNF114, SLC17A8, CTD-2521M24.4, POU2F3, PNPLA1, FAM76A, ASIC2, FAR2P1,
PLAG1, LDLRAD1, KAT7, G6PC2, CACNA1E, ASB8, TBR1, VDAC1P8, ZNF333, AC013470.8, TCF24, RAD52, KLHDC7A, ZNF268, LGI1, CTSW, ADAM29, RPL23AP87, ABC7-42418200C9.1, ARHGAP44, PXYLP1, PAN3, ZC3HAV1, RP11-401N16.2, CICP27,
AICDA, SLC3A1, IGHVII-20-3, UPK3BL1, FUT2BP, LCMT2, ZNF462, RP11-451G4.2, PLEKHS1, OPRK1, BCDIN3D, CCDC158, FAM110D, CCT6B, KCNT1, AC000367.1, SLC4A1, IBA57, DPP6, TDRD12, ZBTB8B, CEPT1, RP11-24B13.2, CEACAM22P, SYT14,
BCL2L14, MTR, GEMIN6, TMEM68, DDX25, C19orf67, CAPN12, ZNF284, BCL11A, RP11-484L7.1, AFMID, CEACAM8, GPR35, INPP5F, TRIM72, SCAND3, CPEB1, TPM4P1, EFCAB11, ONECUT3, SLC24A2, KCNJ14, EIF5AL1, CDHR4, PAQR7,
ZNF2, CFAP251, RP11-503N18.5, GAN, MARCKSL1P2, BAP1, ST8SIA1, SPX, CRIPTO3, WNT3, KLRK1, MYO15A, CDKL1, AARS1P1, ABC12-47043100G14.2, ABHD17AP7, AC003958.6, AC004062.2, AC004866.1, AC005040.3, AC005042.1, AC005176.1, AC005176.3, AC005178.1, AC005626.3,
AC005741.2, AC005777.3, AC005794.1, AC006070.12, AC006133.7, AC006328.1, AC006328.9, AC006335.10, AC006390.4, AC006499.9, AC007115.3, AC007322.1, AC007322.3, AC007322.5, AC007742.3, AC007967.2, AC007967.4, AC008622.1, AC008641.1, AC008984.7, AC009161.1, LINC03052, AC009237.6, AC009477.7, AC009480.4,
AC009491.1, AC009892.2, AC009947.5, AC009969.1, AC010086.5, AC010141.1, AC010141.6, AC010141.8, AC010154.2, AC010518.2, AC010518.3, AC011233.2, AC011380.1, AC012005.2, AC012075.1, AC012363.1, AC013410.2, AC013442.1, AC015818.6, AC016734.1, AC018696.4, AC018880.1, AC018902.1, AC019185.3, AC022210.1
